# BIOCARTA_EICOSANOID_PATHWAY

Organism: Homo sapiens
Source: MSigDB C2, Enrichment Map gene sets

Genes (18):
ALOX5 ALOX5AP CYP2J2 CYSLTR2 EPHX1 EPHX2 PLCB1 PTGER1 PTGER2 PTGER3 PTGER4 PTGES PTGFR PTGIR PTGIS PTGS1 PTGS2 TBXA2R
